# liposarcoma

Organism: Mus musculus
Source: Rat Genome Database disease ontology annotations
Evidence codes: IAGP association of genotype and phenotype; ISO sequence orthology

A connective tissue cancer that arises in fat cells in deep soft tissue retroperitoneum and the extremities.

Genes annotated directly (8):
- Mir155 (microRNA 155): disease progression, ISO PMID:28036291
- Fus (fused in sarcoma): ISO PMID:20332486
- Il22 (interleukin 22): IAGP from MouseDO
- Yeats4 (YEATS domain containing 4): ISO from CTD PMID:20601955
- Fasn (fatty acid synthase): ISO from CTD PMID:20372807
- Nf1 (neurofibromin 1): ISO from CTD PMID:20601955
- Ddx41 (DEAD box helicase 41): ISO from ClinVar PMID:25741868
- Cdk4 (cyclin dependent kinase 4): ISO from CTD PMID:20601955

Further genes annotated to more specific terms (1):
Ddit3

Identifier: DOID:3382
Synonyms: lipomatous cancer; liposarcomas; malignant lipomatous tumor; malignant tumor of Adipose tissue
Parent terms: is a sarcoma; is a connective tissue cancer; is a Adipose Tissue Neoplasms
Child terms with annotated genes: myxoid liposarcoma (2)
